Pneumothorax
Homo sapiens, Enrichr library Jensen DISEASES

Set type: genes associated with a disease
Resource: http://diseases.jensenlab.org/

Genes (16):
SLCO6A1, FNIP1, SERPINA1, FLCN, TEF, LINC00824, REG1A, SCAND1, TSC2, PPCS, COL3A1, WNT10A, SLC22A4, FNIP2, LINC00977, TLX1NB
